Organism: Homo sapiens
Source: Gene Ontology annotations
Aspect: molecular function
Evidence codes: EXP inferred from experiment; IEA electronic annotation; ISS sequence or structural similarity; TAS traceable author statement

Genes annotated directly (1):
- IPMK (inositol polyphosphate multikinase): enables, EXP PMID:12223481; TAS; ISS; IEA

GO term: inositol-1,3,4,6-tetrakisphosphate 5-kinase activity
Catalysis of the reaction: 1D-myo-inositol 1,3,4,6-tetrakisphosphate + ATP = 1D-myo-inositol 1,3,4,5,6-pentakisphosphate + ADP + H+.
Identifier: GO:0047326
Synonyms: inositol 1,3,4,6-tetrakisphosphate 5-kinase activity
Parent terms: is a inositol tetrakisphosphate kinase activity
